# negative regulation of cell population proliferation

Organism: Dictyostelium discoideum
Source: Gene Ontology annotations
Aspect: biological process
Evidence codes: IEA electronic annotation; IMP mutant phenotype

Any process that stops, prevents or reduces the rate or extent of cell proliferation.

Genes annotated directly (2):
- cln3 (Batten's disease protein Cln3 family protein): acts upstream of or within, IMP PMID:25330233
- DDB_G0292920 (C2 tensin-type domain-containing protein): involved in, IEA

Identifier: GO:0008285
Synonyms: down regulation of cell proliferation; down-regulation of cell proliferation; downregulation of cell proliferation
Parent terms: is a regulation of cell population proliferation; is a negative regulation of cellular process
Regulates: negatively regulates cell population proliferation
